gastric cardia adenocarcinoma
Homo sapiens, Harmonizome dataset DISEASES Text-mining Gene-Disease Association Evidence Scores

Set type: disease
Association: gene-disease associations from automated text-mining of biomedical literature
Measurement: association by text-mining

Genes (60):
- PLCE1 (phospholipase C epsilon 1)
- SLC52A3 (solute carrier family 52 member 3)
- MLST8 (MTOR associated protein MLST8)
- MTHFR (methylenetetrahydrofolate reductase)
- ELP1 (elongator acetyltransferase complex subunit 1)
- HLTF (helicase like transcription factor)
- SHMT2 (serine hydroxymethyltransferase 2)
- OGA (O-GlcNAcase)
- XRCC1 (X-ray repair cross complementing 1)
- XRCC3 (X-ray repair cross complementing 3)
- PIM3 (Pim-3 proto-oncogene, serine/threonine kinase)
- MIR25 (microRNA 25)
- GADD45G (growth arrest and DNA damage inducible gamma)
- TGFBR1 (transforming growth factor beta receptor 1)
- XRCC2 (X-ray repair cross complementing 2)
- SFRP5 (secreted frizzled related protein 5)
- SI (sucrase-isomaltase)
- GADD45B (growth arrest and DNA damage inducible beta)
- REXO1L1P (REXO1 like 1, pseudogene)
- THBS1 (thrombospondin 1)
- SFRP4 (secreted frizzled related protein 4)
- RASSF1 (Ras association domain family member 1)
- SHMT1 (serine hydroxymethyltransferase 1)
- TGFBR2 (transforming growth factor beta receptor 2)
- DKK3 (dickkopf Wnt signaling pathway inhibitor 3)
- RPTOR (regulatory associated protein of MTOR complex 1)
- MTAP (methylthioadenosine phosphorylase)
- WWOX (WW domain containing oxidoreductase)
- WIF1 (Wnt inhibitory factor 1)
- SFRP2 (secreted frizzled related protein 2)
- PEBP1 (phosphatidylethanolamine binding protein 1)
- ANO1 (anoctamin 1)
- MTRR (5-methyltetrahydrofolate-homocysteine methyltransferase reductase)
- SULT2B1 (sulfotransferase family 2B member 1)
- PAX7 (paired box 7)
- IGF2R (insulin like growth factor 2 receptor)
- ERCC4 (ERCC excision repair 4, endonuclease catalytic subunit)
- TP53 (tumor protein p53)
- GADD45A (growth arrest and DNA damage inducible alpha)
- CASP7 (caspase 7)
- TYMS (thymidylate synthetase)
- SFRP1 (secreted frizzled related protein 1)
- MDM2 (MDM2 proto-oncogene)
- MMP2 (matrix metallopeptidase 2)
- XPC (XPC complex subunit, DNA damage recognition and repair factor)
- CDKN2B (cyclin dependent kinase inhibitor 2B)
- BMI1 (BMI1 proto-oncogene, polycomb ring finger)
- CDKN2A (cyclin dependent kinase inhibitor 2A)
- CXCR2 (C-X-C motif chemokine receptor 2)
- MMP12 (matrix metallopeptidase 12)
- MTR (5-methyltetrahydrofolate-homocysteine methyltransferase)
- DNM2 (dynamin 2)
- ERCC2 (ERCC excision repair 2, TFIIH core complex helicase subunit)
- ERCC1 (ERCC excision repair 1, endonuclease non-catalytic subunit)
- FBXL20 (F-box and leucine rich repeat protein 20)
- PCNA (proliferating cell nuclear antigen)
- SMAD4 (SMAD family member 4)
- IL17A (interleukin 17A)
- KRT19 (keratin 19)
- MMP13 (matrix metallopeptidase 13)
